# L-methionine metabolic process

Organism: Candida dubliniensis CD36
Source: Gene Ontology annotations
Aspect: biological process
Evidence codes: IEA electronic annotation

The chemical reactions and pathways involving L-methionine (2-amino-4-(methylthio)butanoic acid), a sulfur-containing, essential amino acid found in peptide linkage in proteins.

Genes annotated directly (2):
- MET13 (methylenetetrahydrofolate reductase (NAD(P)H)): acts upstream of or within, IEA
- CD36_24470 (methylenetetrahydrofolate reductase (NAD(P)H)): acts upstream of or within, IEA

Further genes annotated to more specific terms (4):
- MET6 (5-methyltetrahydropteroyltriglutamate-homocysteine S-methyltransferase)
- CD36_15360 (cystathionine beta-lyase)
- SAM4 (S-adenosylmethionine-homocysteine S-methyltransferase)
- MET2 (homoserine O-acetyltransferase)

Identifier: GO:0006555
Synonyms: methionine metabolism
Parent terms: is a sulfur amino acid metabolic process; is a proteinogenic amino acid metabolic process
Child terms with annotated genes: L-methionine biosynthetic process (5)
